Organism: Homo sapiens
Source: Harmonizome dataset BioGPS Cell Line Gene Expression Profiles
Set type: cell line
Association: gene-cell line associations by differential expression of gene across cell lines
Measurement: gene expression by microarray

High expression (701):
BET1L, OLFM1, DHX58, EN2, APOLD1, SEMA6D, PDX1, ZNF536, RNF125, DUSP13B, SEMA5A, ADCY1, PAEP, PDK4, ITGA9, ITGA7, RFPL2, TRIM62, MMP8, PHACTR1, SEC14L4, POU3F1, GZMH, ATP10A, PLK3,
GPR161, HR, TRPV4, SCLY, MBP, ACSL3, BICD2, NXT2, POLR2E, DYNC1I1, SLC39A6, FBXL7, BCAP29, OPA1, SLC41A3, BAX, FKBP15, MYO10, TAF1C, PRKD3, PSME3, SETX, SEPTIN7, SDC3, TYRO3,
PSMD1, GRSF1, SIN3B, AP3D1, USP36, MINDY2, TRIM32, L1CAM, NAV2, MYO9B, RAMP1, GYS1, IGSF3, TEAD1, SLC31A1, HMBOX1, PLEKHA4, THEMIS2, MERTK, ITGB8, SHROOM2, CDH19, IL3RA, EGR3, SEPTIN4,
ITIH5, NR4A3, LPAR6, SMCP, B3GAT1, TIMM50, PENK, PROP1, PRKCD, SLC7A2, CYTH3, SLC27A3, MAGEA12, TYRP1, SFT2D2, FASTKD2, CIAO1, ZNF394, SPRED2, NEDD4L, COPA, PDZRN3, NCK2, SDHC, ZFYVE16,
MFSD12, PDE4B, GAPVD1, OCA2, DMXL2, MDH1, G3BP2, RETSAT, FAM120A, FKBP1A, ANTXR1, ANKRD28, AHCYL1, GYPC, HPS5, TUBB3, VAMP3, GM2A, ATP6V1G1, LMTK1, FBLN5, CTAG2, SLC25A13, FZD9, WIPI1,
SLCO5A1, DDX25, SLC45A2, OLFML2A, RAPGEFL1, CREB5, TFDP3, TOM1, KIAA1549L, GABRA5, EYA3, AFF3, SLC16A6, RXRG, LTK, PYCARD, FRMD4A, GDAP1, MICAL3, MICAL1, PPARGC1A, ACO2, MAD1L1, WASL, TOLLIP,
NDUFB3, CYCS, KLHL7, SLC19A2, RAB27A, DUSP3, H2AZ1, RAD54L2, DYNLT3, STXBP1, PLSCR1, PLXNA1, MOCOS, FBXO7, MMP14, HUS1, SNCA, BIN3, BMPR2, RIPK4, MITF, MAP4, SH3BP5, PRPF4, SAMM50,
CREM, TPP1, CTSL, LIG3, GIPC1, FBXW2, MECP2, HDLBP, ALDH3B2, ATM, HIP1, PRAME, RNMT, SEPTIN9, MAGEA6, DDA1, MRPL24, OSGEPL1, ITPKB, VGF, TPPP, DGCR5, FARP2, NEUROD2, FNTB,
SORBS1, ZNF280A, ADCY2, IL6R, DAAM2, RSPH6A, MAGEL2, DLL3, RAB4B, RGSL1, ATP6V1F, BECN1, NUP160, SOCS3, DUX1, GALNT2, BACE2, BPI, DIP2C, PLXNB3, KLF9, NBAS, PPP6C, HK2, ST3GAL5,
UBL3, TSLIG3A, TDRD7, SCARB2, FASTK, PRKAR1A, INPP4B, CLCN5, CDK2, GSN, DLD, RS1, ATP5MC3, MTX2, GIT1, ATOX1, MAGEA3, ADCY6, TFRC, FKBP10, IQCE, SEM1, ZDHHC11, XPO7, PMEL,
NF1, UGGT1, KLHL24, SLC26A2, GRB10, RAPGEF5, KCNJ5, BBX, IGF1, PRUNE2, TBX2, PLTP, PLP1, SH2B3, PCBP4, PNPLA3, SDAD1, MAGEA1, RNF19A, MUC2, FNDC8, GHR, WHRN, CAMK2B, APOD,
LRCH3, CBL, CA8, BCL2A1, TGM5, UPK2, RAB38, TESK2, GABRG3, PECR, PLCB2, GRM6, SUPT6H, ST7, CEND1, SLC2A9, SMIM7, GIGYF2, RNFT1, PARVB, RABAC1, TEX2, BHLHE41, NNT, LTBP4,
ARPC1B, HMG20B, NDUFA6, RAD23B, QPCT, CRTAP, INVS, TNRC6B, BLTP2, MAPK1, ZNF12, SIRPA, ACVR2B, PLEKHO2, SEMA4C, TEX261, CARD14, IL1RAP, NBL1, TNPO3, SNX10, UBA1, SRRD, TRAF4, SDHB,
CNP, SKIC8, NUCB1, FARP1, TMEM87A, RAB14, PNO1, SLC6A8, CHMP1B, MEGF9, ELN, SLC23A2, RTCB, UPP1, BARX2, GPR137B, PLAAT1, S100B, MAGEA5P, RNF144A, MAGEC1, WFDC1, ST8SIA1, COL9A3, ADGRE2,
GPR19, NSG1, RUNX3, PDE3A, TGM3, MIA, DAPK2, CNIH3, APOA1, GP1BA, NAB2, TRMO, TMED3, FCGR2A, RHOBTB2, PSMD6, ABCC5, LMNA, CCT6A, LEF1, SSH1, ZNF154, TMCC2, CTNNA2, ERBB3,
UEVLD, ARHGEF11, HRH2, PACSIN2, SEMA6A, ILKAP, APH1A, SIGLEC1, SPATA2, NR4A1, KCTD20, BAMBI, PDE11A, IMMT, NDUFS3, SLC6A15, SUPT5H, HSPA4, HS1BP3, CSPG4, ARAP3, TBC1D16, CDS2, M6PR, GYG2,
CEACAM1, COPS7A, NGFR, NUDT1, EXTL3, TNIK, GNL3L, SLC11A2, GGCT, SLC67A1, ITPR2, HADHA, OSBPL1A, EPS15L1, SND1, VPS41, PEX19, ARPC1A, LITAF, NDUFB5, UQCRFS1, EIF4G1, EIF4A3, TEX13A, LINS1,
ZNF106, NDN, DGKB, CLTCL1, OLFML2B, DIPK2B, MLANA, PI15, MATK, S100A1, CDIP1, KCNN2, GPR143, EPHA4, PDK3, DCT, ABHD17B, IL16, MAFF, BCL2L13, XPNPEP3, SPRING1, PIGN, SF3A1, URM1,
DTX2P1-UPK3BP1-PMS2P11, GALK2, MAD2L1BP, ADAM23, PLOD3, WBP2, MYH10, IFT81, UBIAD1, TYW1, RANBP2, TUBB2A, ZC3H13, MREG, CHD7, DOCK1, PROS1, MAPT, PEPD, PAFAH2, PCTP, ADCY3, SGK1, COX6B1, FAM131A,
USP20, SLC44A1, TNFRSF4, TMEM259, ZMYND8, GRINA, LRRC36, RAB7A, CSNK1G1, TRIB2, SLC2A10, AP3S2, ARHGEF40, USO1, SNRPB2, KCNC1, COXFA4, ASB4, NANS, XPO4, KBTBD2, LOC440434, SEC16A, GTF2A2, PPFIA1,
ZNF652, USF2, GORASP1, CYP2D6, RHBDF2, SETD3, PMS2P3, BFAR, COMMD9, RNF13, CEMIP2, MOSPD2, ZBTB40, DUSP4, ZNF385D, RBM42, RARA, POM121, CTSV, ATRN, FAM222B, RAB17, WDR4, PTP4A1, MYLIP,
IVNS1ABP, ATG13, MAGEB2, WDR5B, SPOUT1, YJU2B, NCALD, TGFBR3, CTSG, NOTCH3, STX17, CA14, SP140, SOX10, TNFRSF14, GP2, PIEZO2, FCMR, CAPN3, TYR, PTPRZ1, ROPN1B, PADI3, CHST1, PLA1A,
LZTS1, CCNP, ATP1A1, PTPN9, ZNF516, MEF2D, XPC, BET1, ZNF783, ABHD10, ARMCX3, CDK5RAP2, HLA-DOA, FYCO1, RCN3, CDK5, TIMM10B, SMURF1, GREB1, TMEM255A, ATP6V1C1, SCAMP5, TRAK1, FKBP9, STOM,
EIF3B, PRAMEF12, C1QTNF1, PEX11B, VPS13D, DNAJB14, ABCF2, WNT6, HSD17B7, NUP205, ATP13A2, GTF3C4, ST3GAL6, CYP51A1, BTBD2, MOSPD3, QDPR, VAT1, PTPN3, TBC1D2B, SLC1A4, BNIP2, HCFC1, GPM6B, PLA2G10,
TMC6, GNPTAB, COPB1, TLE1, CDHR5, TRAPPC8, IGFALS, SKIC2, RFPL3, FAHD2A, KDELR3, CBR3, WDR46, GEMIN6, ALAD, FAM174B, MED15, WNT7A, RPS16, RHOQ, CHL1, VPS37A, DSTYK, WIPI2, STAB2,
TFAP2A, MOCS1, CAPRIN1, PIK3CD, LOC100506469, MTMR14, PFDN2, MCF2L, LCP2, NEFH, GMPR, SAMD4B, P2RX1, TCN1, IRF4, EPHA3, GAS7, EDNRB, SYP, LPAR3, SIT1, COL5A3, ARMC9, ABCD1, MAPK8IP2,
AGPAT3, KLK13, PKNOX2, IKZF4, POGK, ARHGEF1, SMARCC1, YKT6, TRAF3IP2, C5orf22, MTCH2, ZMAT3, ALAS1, LXN, GCNT4, GARNL3, SCAND2P, CHCHD2, AVPI1, GALNT11, GTF3C2, RETREG3, HADHB, SUGCT, GPRC5B,
SLC31A2, COG5, TMEM248, ASTN2, SBF1, FLCN, PCDHB12, CDKN2A-AS1, POP1, ZSWIM1, EMC7, ZNF654, FLRT1, TGOLN2, CHPT1, TRAF1, ABL1, RABGAP1, ATR, TAX1BP1, CGGBP1, RAPGEF1, NAA35, MOS, MRPL35,
RPS19

Low expression (347):
RUFY1, SIPA1L3, UBE2D1, WDR44, ZNF217, INTS7, CTCF, UBAP1, FBXW4, RAP1GDS1, TRIM8, MORC2, ZCCHC10, WDR83OS, FHL3, PEMT, CTAGE9, CEP43, NVL, SAR1A, CNOT2, COPS3, AGFG2, SLC38A1, PDS5A,
WTAP, ASF1A, HDAC2, VCPKMT, ZNF410, OSGEP, MTO1, RNF167, ADK, LINC03124, SRR, SNX15, KCTD5, SLC35A1, DERL2, RBM22, EZR, DDX50, NCBP3, SFXN1, SIRT1, MAGOH, TMEM123, MNAT1, TFE3,
METTL3, SHOC2, PIGL, MSANTD2, TSPYL1, CASP7, DNAJA2, ANTKMT, NSD2, CFDP1, MGAT2, SLBP, ALCAM, SERPINH1, PNISR, MCUB, KLF10, EXOC2, PFN1, RAP2C, CBX5, BLTP3B, PSMC6, RPL28, WASF1,
YY1AP1, NT5C2, CUEDC2, TK2, ZNF587, DNAJC9, SRP19, SRSF11, NKAPD1, PHKB, EMC9, TBCE, CAMK2G, TERF2, AGL, TCP1, DVL2, JUN, SMYD3, GTF2H5, ARL6IP1, NCOR1, KDM3B, MCM2, MPRIP,
BIRC2, MAEA, RPS12, MOCS2, CEBPG, WAC, SRP54, DDX41, ELOVL6, MACROH2A1, RPL9, RTN3, AMOTL2, ELAC2, SCAF8, COMMD8, SAFB2, PEX2, MRFAP1L1, KLHDC2, CEP57, UBE2G1, ANXA2P1, SLC38A2, STN1,
SDR39U1, ITPKA, PPP6R1, RBM15, PCGF3, ZC3H14, PDLIM7, BMPR1A, ETFDH, DCPH1, MYBBP1A, SMAP1, TGFB1, TIMM44, FAM193A, JMJD1C, CITED2, ARL3, UPF3A, PODXL, TDG, MARCHF5, NFKBIA, STK3, HIKESHI,
FBXO5, VASP, HACD2, SYNCRIP, CISD1, SAC3D1, RECQL4, RDH5, PTBP2, EMC6, RASSF1, ZSCAN32, RANGRF, SLC25A10, SEPHS1, MID1IP1, GAR1, C2CD2, NUP133, MAPK10, ZDHHC6, RBM39, BAD, MIS12, CDC73,
UBR7, CREBZF, ZNF580, NMI, PSEN1, ANXA11, ITFG1, ATF1, PHACTR4, SRP9, ANXA7, SAP30BP, SP3, GPS2, IRF9, ATG5, CAPZA1, DYNLT1, CNIH1, DUSP1, ATG4B, SHLD2, SAP30L, VRK1, FANCG,
PSMA6, STX4, TTC13, ARID4B, NDUFS7, JCAD, PSPC1, ASCC1, RESF1, TRAPPC4, NUDT21, PHF11, SLC39A8, MAP2K4, SIAH1, TIAL1, DNAAF2, ANKLE2, PPP2CA, WBP4, TBPL1, PDZD8, ZZZ3, U2AF2, ACD,
SMAD1, GMPR2, ID1, PARP2, ID2, ZHX2, TBL3, DLG5, SNIP1, OTUB2, SPDL1, RPA1, PPIP5K1, EBAG9, MRPL18, CDK2AP2, CHUK, COPS4, BUB3, NSL1, GLOD4, NDST2, CLTB, JADE1, HAUS3,
RACK1, SMNDC1, SGPP1, DESI2, CST7, KIAA0232, RPAP3, AP1M2, FKBP3, CKLF, DDX52, KCNQ2, GGPS1, RELN, AKTIP, NOSIP, JPT1, ING2, TM9SF1, TSC22D2, ITGAE, HMGB2, BCL10, SOX2, GPR39,
MBOAT7, PRKRA, ERH, TMEM41B, PAOX, EIF2S1, PTPN21, SIRT7, CEPT1, STX18, DNMBP, CLK4, UBE2D2, CHIC2, LGTN, STRN3, FZD8, NTAQ1, BMI1, PRDX1, MED17, FAM53C, LMAN2L, ABCG1, NOP53,
SLC2A8, PMAIP1, TRIM16, LBR, SEC23IP, PRKCA, RPS24, SNX3, NGRN, GPN1, CDKN2AIP, TM9SF3, PRPF31, IRAK1, PEX3, PIAS4, LEPR, ZNF184, HBS1L, GPRC5D, CRY1, SNHG32, MFHAS1, C10orf88, LSM6,
PSMB10, PAWR, TUFT1, MRPS16, TAX1BP3, YEATS4, TLN2, PPIH, RANBP6, GPBP1L1, PSMD9, TNF, RAB21, SGMS1, RGP1, UCHL3, METTL17, USP24, ACADVL, ACR, MICU1, ARHGAP17

Gene set: A361
